PLEKHN1 (Homo sapiens): relations recorded in curated interaction databases

PLEKHN1 interacts with ABI2 (IntAct/BioGRID) [PMID 32296183]; AKAP8L (IntAct/BioGRID) [PMID 32296183]; ARID5A (IntAct/BioGRID) [PMID 32296183]; ATXN1 (IntAct/BioGRID) [PMID 32296183, 32814053]; BIRC8 (IntAct) [PMID 29433439]; BRWD3 (BioGRID) [PMID 31753913]; CALCOCO2 (IntAct/BioGRID) [PMID 32296183, 33961781]; CBY2 (IntAct/BioGRID) [PMID 25416956, 32296183]; CYSRT1 (IntAct/BioGRID) [PMID 32296183]; ELP1 (BioGRID) [PMID 33961781]; ELP2 (BioGRID) [PMID 33961781]; ELP3 (BioGRID) [PMID 33961781]; FHL5 (IntAct/BioGRID) [PMID 32296183]; HOXA1 (IntAct/BioGRID) [PMID 32296183]; HRAS (BioGRID) [PMID 30639242]; IKBKG (IntAct) [PMID 29433439]; KLHL42 (BioGRID) [PMID 33961781]; KRT31 (IntAct/BioGRID) [PMID 32296183]; KRT36 (IntAct/BioGRID) [PMID 32296183]; KRT83 (IntAct/BioGRID) [PMID 32296183]; KRTAP1-3 (IntAct/BioGRID) [PMID 32296183]; KRTAP19-6 (IntAct/BioGRID) [PMID 32296183]; KRTAP6-2 (IntAct/BioGRID) [PMID 32296183]; LPXN (IntAct/BioGRID) [PMID 25416956, 32296183]; LZTS2 (IntAct/BioGRID) [PMID 25416956].
PLEKHN1 interacts with MTUS2 (IntAct/BioGRID) [PMID 32296183]; NAA60 (IntAct) [PMID 29433439]; NBPF19 (BioGRID) [PMID 32296183]; NFKBID (IntAct/BioGRID) [PMID 32296183]; NOTCH2NLA (BioGRID) [PMID 32296183]; NOTCH2NLC (IntAct) [PMID 32296183]; OPALIN (BioGRID) [PMID 33961781]; PAK5 (IntAct) [PMID 29433439]; PDLIM7 (IntAct/BioGRID) [PMID 32296183]; PIH1D1 (IntAct/BioGRID) [PMID 32296183]; PPM1J (IntAct/BioGRID) [PMID 32296183]; PPP1R16B (IntAct/BioGRID) [PMID 32296183]; PRICKLE4 (BioGRID) [PMID 32296183]; PRKAA2 (IntAct/BioGRID) [PMID 32296183]; PSMB5 (IntAct) [PMID 29433439]; PXN (IntAct/BioGRID) [PMID 32296183, 33961781]; RAB1B (IntAct) [PMID 29433439]; RAB35 (IntAct) [PMID 29433439]; RAB8A (IntAct) [PMID 29433439]; REL (IntAct/BioGRID) [PMID 25416956, 31515488, 32296183]; RFX6 (IntAct/BioGRID) [PMID 25416956]; RNF216 (IntAct) [PMID 29433439]; SAXO4 (IntAct/BioGRID) [PMID 32296183]; SORBS3 (IntAct/BioGRID) [PMID 32296183]; SSC4D (BioGRID) [PMID 32296183].
PLEKHN1 interacts with TAOK1 (BioGRID) [PMID 33961781]; TAX1BP1 (IntAct/BioGRID) [PMID 25416956, 31515488, 32296183]; TCF4 (IntAct/BioGRID) [PMID 25416956, 31515488]; TCIRG1 (IntAct) [PMID 29433439]; TP53BP2 (IntAct/BioGRID) [PMID 25416956, 32296183]; TRAF1 (IntAct/BioGRID) [PMID 25416956, 31515488, 32296183]; TRIM27 (IntAct/BioGRID) [PMID 25416956]; TRIP6 (IntAct/BioGRID) [PMID 32296183]; UBB (BioGRID) [PMID 33961781]; USP54 (IntAct/BioGRID) [PMID 32296183]; WDR45B (BioGRID) [PMID 33961781]; WWOX (IntAct/BioGRID) [PMID 32296183]; XIAP (IntAct) [PMID 29433439]; ZC4H2 (IntAct/BioGRID) [PMID 32296183]; ZNF438 (IntAct/BioGRID) [PMID 32296183]; ZRANB1 (IntAct/BioGRID) [PMID 32296183].